# PMC10273900-pat-0090-0166-s01.pdf-16-KIT KIT

Organism: Homo sapiens
Source: Enrichr library Rummagene kinases
Set type: gene sets mined from supplementary tables of open-access papers
Resource: https://rummagene.com/

Genes (16):
- PIK3CA (phosphatidylinositol-4,5-bisphosphate 3-kinase catalytic subunit alpha)
- KIT (KIT proto-oncogene, receptor tyrosine kinase)
- FGFR1 (fibroblast growth factor receptor 1)
- DDR2 (discoidin domain receptor tyrosine kinase 2)
- NRAS (NRAS proto-oncogene, GTPase)
- PTEN (phosphatase and tensin homolog)
- APC (APC regulator of Wnt signaling pathway)
- ERBB2 (erb-b2 receptor tyrosine kinase 2)
- TP53 (tumor protein p53)
- KRAS (KRas proto-oncogene, GTPase)
- ATM (ATM serine/threonine kinase)
- AKT1 (AKT serine/threonine kinase 1)
- BRAF (B-Raf proto-oncogene, serine/threonine kinase)
- SMAD4 (SMAD family member 4)
- FBXW7 (F-box and WD repeat domain containing 7)
- FGFR3 (fibroblast growth factor receptor 3)

Study: PMC10273900
